Organism: Homo sapiens
Source: ENCORI (starBase), predicted sites supported by Argonaute CLIP-seq

Targets (801):
AASDHPPT, ABCD3, ABHD17B, ABITRAM, ABL2, ABLIM1, AC008758.1, AC010132.3, AC015813.2, AC244197.3, ACAT2, ACER2, ACSL3, ADAM10, ADAM23, ADAM9, ADAMTS6, ADGRA3, ADNP2, ADO, ADRB1, AFF4, AFG2A, AGO3, AHCYL2,
AKAP11, AKT3, AL135905.2, AL441992.2, ANGEL2, ANKIB1, ANKMY2, ANKRD12, ANKRD50, ANTXR1, AP3M1, ARF4, ARFGEF2, ARG2, ARHGAP12, ARHGAP20, ARHGAP5, ARHGEF11, ARHGEF5, ARHGEF6, ARL2BP, ARL8B, ARLN, ARMH3, ARPP19,
ARRDC3, ASB8, ASCC1, ASH1L, ASNSD1, ASPH, ASXL1, ASXL2, ATAD1, ATG14, ATG2B, ATOSA, ATP1B1, ATP2A2, ATP5F1A, ATP6V0A1, ATP6V1D, ATXN1, B2M, B4GALT5, BAZ1B, BAZ2B, BCAR3, BCAT1, BIRC6,
BLOC1S6, BLTP3A, BMPR2, BNIP3L, BRD10, BSDC1, BTN2A1, BTN3A1, BUB3, BZW1, C12orf76, C21orf91, C4orf46, CACUL1, CALCRL, CALM3, CALU, CAPRIN1, CASP3, CASP8, CAST, CBL, CBX6, CCDC43, CCND1,
CCND2, CCNF, CCNT2, CCSAP, CD109, CD2AP, CD46, CD47, CD59, CDC42BPG, CDC50A, CDC5L, CDIPT, CDK14, CDK16, CDK19, CDK6, CDV3, CEMIP2, CEP120, CEP57, CEP68, CEP97, CERS5, CFAP20,
CHL1, CHML, CHMP3, CHST15, CHURC1, CKAP5, CLDN1, CLEC2D, CLIC4, CLSPN, CLSTN1, CNOT2, CNOT8, CNP, CNTN2, COL1A2, COL4A5, CORO1C, COX15, CPEB3, CPS1, CREB5, CRIM1, CS, CSDE1,
CSTF2T, CTDSPL, CTSB, CTSS, CXCL8, CXorf38, CYBRD1, CYTH3, DCAF12, DCAF7, DCPH1, DCTN4, DCUN1D4, DDIT4, DDX17, DDX3X, DHRS2, DICER1, DLD, DLG2, DMXL1, DNAJB9, DNM1, DNM3, DOCK1,
DOCK9, DPY19L3, DRAM1, DSP, DSTYK, DTNA, DYNLL2, DYRK2, ECT2, EDIL3, EEA1, EFCAB14, EFNA3, EIF1AX, EIF2AK1, EIF2AK4, EIF2S2, EIF4G3, EIF5, ELAVL1, EMC4, EMCN, EML1, EML4, EMP1,
EPB41L1, ERH, ERMP1, ERN1, ESYT1, ETFRF1, ETNK1, EXOSC3, EZH1, FAM13B, FAM171B, FAM222B, FAM81A, FAR1, FARP1, FAT4, FBXO8, FBXW11, FHIP2A, FKTN, FLRT2, FNIP1, FOSL2, FOXA1, FOXN2,
FOXN3, FOXO1, FRAT2, FRMD6, FUNDC1, FUT8, G2E3, G3BP1, GALNT1, GASK1B, GATA6, GDI2, GEMIN2, GFOD1, GIGYF1, GINS3, GK, GK5, GLCCI1, GLO1, GM2A, GMFB, GNAI1, GNB4, GNPTAB,
GOLT1B, GORASP2, GPATCH8, GPR107, GPR180, GPR21, GSE1, GTF2H5, GXYLT1, H2AC21, H2AZ1, HCCS, HDGF, HECTD1, HERPUD1, HHIP, HIC1, HIC2, HIPK2, HIVEP2, HMGA1, HMGB1, HMGCR, HMGCS1, HNRNPA2B1,
HNRNPH1, HNRNPR, HSD17B12, HSD17B4, HSPB7, HYCC1, HYCC2, ICE2, IDS, IGF1R, IGF2BP1, IGFBP1, IKZF2, IL10, IL2RG, IL6R, INSIG1, INTS6, IREB2, IRF2, IRF2BP1, IRF2BP2, ISCA1, ITPR1, JADE1,
JADE3, JAG1, JCAD, JDP2, JKAMP, JRKL, JUN, KBTBD2, KCMF1, KCNC4, KCTD12, KCTD20, KHNYN, KIAA0930, KIAA1217, KIF20A, KIF21A, KIF3B, KIF5B, KITLG, KLF12, KLF9, KLHL12, KLHL24, KMT2A,
KMT2D, KPNA1, KPNA6, LAMP2, LAMTOR1, LANCL1, LAP3, LARP4, LATS2, LBR, LEPROTL1, LGALSL, LIMCH1, LIMK2, LIN28B, LIN54, LMAN1, LONRF1, LPP, LRATD2, LRCH2, LRP12, LRPPRC, LRRC58, LRRFIP2,
LTBP1, LUZP1, LYPLA1, LYPLAL1, LYRM7, MAEA, MALT1, MAN1A2, MAP1B, MAP2K4, MAP3K2, MAP4K5, MAPRE1, MARCKSL1, MASTL, MAT2B, MAX, MBNL1, MCC, MCL1, MDM2, ME2, MED10, MED13, MEP1A,
METAP2, METTL21A, MEX3A, MEX3C, MFAP3, MGAT2, MGME1, MGRN1, MLLT6, MMP16, MOXD1, MRFAP1L1, MRPL3, MRPL36, MRPL57, MRPS18A, MRPS27, MRRF, MRTFB, MSRB3, MTHFD2, MTMR4, MTMR6, MTPAP, MTPN,
MTSS2, MTUS1, MTX3, MXRA7, NAA20, NAA50, NAB1, NABP1, NAGA, NAP1L1, NARS1, NCAM2, NCOA2, NCOA3, NCOR2, NDFIP2, NEIL3, NF1, NFAT5, NFIB, NIBAN1, NID1, NIN, NOP10, NRXN1,
NT5DC3, NUDT21, NUDT4, NXT2, ONECUT2, OSTM1, OXSR1, PAICS, PAK2, PALS1, PAPSS2, PARP1, PARVA, PAWR, PBX1, PBX3, PBXIP1, PCDH9, PCDHGA1, PCDHGA10, PCDHGA11, PCDHGA12, PCDHGA2, PCDHGA3, PCDHGA4,
PCDHGA5, PCDHGA6, PCDHGA7, PCDHGA8, PCDHGA9, PCDHGB1, PCDHGB2, PCDHGB3, PCDHGB4, PCDHGB5, PCDHGB6, PCDHGB7, PCDHGC3, PCDHGC4, PCDHGC5, PCM1, PCNX1, PDCD4, PDE3A, PDE4A, PDE4D, PDLIM5, PDP1, PEDS1-UBE2V1, PEG10,
PEG3, PELI2, PHACTR2, PHC2, PHC3, PHF12, PHF6, PHLPP2, PHTF2, PIK3C2A, PIK3R1, PIM1, PIP5K1A, PIP5K1C, PJA2, PKN2, PLAT, PLPP3, PLSCR1, PLXNA2, PMAIP1, PNN, POFUT3, POLE3, POLR3B,
POPDC1, POU4F1, PPA1, PPP1CB, PPP1R12B, PPP1R13B, PPP2R2A, PPP2R5D, PPP6C, PPTC7, PRKACB, PRKAR2B, PRKCE, PRKDC, PSMA2, PSMD10, PSMD5, PTBP2, PTBP3, PTCD3, PTEN, PTP4A1, PTTG1IP, PUS7L, PYGB,
PYGO2, QKI, QSER1, RAB1A, RAB28, RAB3B, RAB8B, RAD9A, RALGAPB, RANBP6, RANBP9, RAP2B, RAP2C, RAPH1, RASA1, RASGRP3, RBAK, RBM12B, RBM24, RBM25, RBM5, RBP3, RBPJ, RC3H2, RCAN1,
RCN1, RCN2, REPS2, RER1, RFX7, RGS4, RHOBTB3, RIC1, RICTOR, RND3, RNF111, RNF13, RNF146, RNF19A, RNF213, RNF214, RNF220, RNF38, RO60, RPE, RPF1, RPL10, RPL13A, RPL15, RRAS2,
RRM2B, RSL1D1, RSL24D1, RTN3, SAMD10, SAP18, SART1, SASS6, SCAF11, SEC31A, SEL1L, SELENOI, SELENOP, SEMA3D, SEMA4C, SEMA5A, SENP8, SEPHS1, SEPTIN2, SEPTIN8, SERINC5, SERPINB9, SERPING1, SERPINH1, SERTAD2,
SERTM1, SESN3, SET, SETD7, SFRP1, SFXN1, SGPL1, SH3BP4, SIKE1, SIX4, SKAP2, SLBP, SLC12A2, SLC16A14, SLC19A1, SLC1A1, SLC1A2, SLC1A4, SLC29A1, SLC30A7, SLC35F1, SLC37A3, SLC38A1, SLC44A1, SLC46A1,
SLC5A3, SLC7A11, SLC9A6, SMAD1, SMAD2, SMARCAD1, SMC4, SMLR1, SMYD5, SNTB2, SNX5, SORT1, SP1, SP2, SP3, SPATA18, SPOUT1, SPRED1, SPRING1, SRF, SRI, SRP14, SRP72, SRSF1, SSBP1,
SSR3, ST18, STAT3, STAT5B, STC1, STEAP2, STIM1, STK38L, SUB1, SULF1, SUN2, SUPT16H, SYNM, SYNPO, TAB2, TACC1, TBC1D5, TBL1XR1, TCERG1, TCF4, TECRL, TEX261, TFRC, TGFBR1, TGFBR2,
TGOLN2, THEM6, THOC7, THRB, TM2D1, TM4SF1, TM9SF4, TMCC1, TMED7, TMEM106B, TMEM184C, TMEM185B, TMEM245, TMEM47, TMEM50B, TMEM65, TMEM9, TMPO, TMX2, TNFAIP3, TNFRSF10D, TNFRSF19, TNKS, TNPO1, TNRC6B,
TOB1, TOM1L1, TOMM70, TOP2A, TOR1AIP2, TOX4, TPM1, TPP1, TPR, TRA2A, TRAK1, TRAPPC2, TRIB3, TRIM2, TRIM33, TRIM37, TRIM44, TRIM5, TRIP10, TRPM7, TRPS1, TTC5, TUB, TULP4, TWF1,
TXNDC9, UBA2, UBE2L3, UBE2V1, UBE3C, UBL3, UBLCP1, UBN2, UBR5, UBXN4, UFM1, UNC45A, UNG, USP54, USP8, VEZF1, VIL1, VPS35, VPS41, VPS4B, WARS1, WASF1, WASF2, WDHD1, WDR48,
WNK1, WSB2, XPC, XRCC5, YAP1, YES1, YOD1, YRDC, YTHDF3, YWHAZ, ZBED3, ZBTB10, ZBTB34, ZBTB47, ZC3H12C, ZC3H14, ZC3H4, ZDBF2, ZDHHC2, ZFHX3, ZFP91, ZFX, ZHX3, ZMAT3, ZMIZ1,
ZMYND19, ZNF124, ZNF136, ZNF148, ZNF160, ZNF254, ZNF260, ZNF264, ZNF302, ZNF317, ZNF333, ZNF362, ZNF37A, ZNF384, ZNF451, ZNF548, ZNF609, ZNF652, ZNF664, ZNF680, ZNF708, ZNF709, ZNF75D, ZNF805, ZNF827,
ZXDC

microRNA: hsa-miR-496
